# MED23 (mediator complex subunit 23)

Organism: Homo sapiens
Source: TFLink, small-scale evidence

Targets (2):
- KISS1 (KiSS-1 metastasis suppressor): inferred by curator [TRRUST]; PMID 12543799, 29087512
- TXNIP (thioredoxin interacting protein): inferred by curator [TRRUST]; PMID 12543799, 29087512
